Mesenchymal stromal cell, Nasal concha
Homo sapiens, CellMarker 2.0

Cell Ontology: CL:0000134
Papers: Human inferior turbinate: an alternative tissue source of multipotent mesenchymal stromal cells. Otolaryngology--head and neck surgery : official journal of American Academy of Otolaryngology-Head and Neck Surgery 2012 (PMID 22588732)
Tissue: Nasal concha
Condition: normal

Marker genes (7):
- CD14 (CD14 molecule): experiment (PMID 22588732)
- CD19 (CD19 molecule): experiment (PMID 22588732)
- CD34 (CD34 molecule): experiment (PMID 22588732)
- CD9 (CD9 molecule): experiment (PMID 22588732)
- HLA-DR: experiment (PMID 22588732)
- ITGB1 (integrin subunit beta 1): reported as CD29; experiment (PMID 22588732)
- NT5E (5'-nucleotidase ecto): reported as CD73; experiment (PMID 22588732)
